Relations of Homo sapiens SMC4 in curated interaction databases, through Pathway Commons

SMC4 interacts with ABCE1 (BioGRID) [PMID 25659154]; ACACA (BioGRID) [PMID 35831314]; ACBD3 (BioGRID) [PMID 35831314]; ACLY (BioGRID) [PMID 35831314]; ACTR1A (BioGRID) [PMID 35831314]; ADRM1 (BioGRID) [PMID 35831314]; ADSL (BioGRID) [PMID 35831314]; AHCY (BioGRID) [PMID 35831314]; AHCYL1 (BioGRID) [PMID 35831314]; ALDH8A1 (BioGRID) [PMID 26186194]; ANLN (BioGRID) [PMID 31586073]; AP3S1 (BioGRID) [PMID 22863883]; ASAH1 (BioGRID) [PMID 35831314]; ATG16L1 (BioGRID) [PMID 30196744]; ATG7 (BioGRID) [PMID 33961781]; BAP1 (BioGRID) [PMID 35446349]; BCOR (BioGRID) [PMID 26687479]; BIRC3 (BioGRID) [PMID 30948266]; BRD4 (BioGRID) [PMID 31239290, 32416067]; BRD7 (BioGRID) [PMID 30940648]; BZW1 (BioGRID) [PMID 35831314]; C9orf78 (BioGRID) [PMID 35241646]; CANX (IntAct/BioGRID) [PMID 29568061]; CASP4 (IntAct) [PMID 17353931]; CCAR2 (BioGRID) [PMID 22863883].
SMC4 interacts with CCDC8 (BioGRID) [PMID 24711643]; CCNF (BioGRID) [PMID 33729478, 36114006]; CD274 (BioGRID) [PMID 36376293]; CD6 (BioGRID) [PMID 33961781]; CDC14A (BioGRID) [PMID 28675297]; CDC25B (BioGRID) [PMID 28675297]; CDC34 (BioGRID) [PMID 29564676]; CDC5L (IntAct/BioGRID) [PMID 20467437]; CDK2 (BioGRID) [PMID 21319273]; CDK9 (BioGRID) [PMID 22863883, 27684187]; CFTR (IntAct/BioGRID) [PMID 26618866, 36012204]; CHD4 (BioGRID) [PMID 35831314]; CHEK2 (IntAct/BioGRID) [PMID 23178491]; CIT (BioGRID) [PMID 31586073]; COMTD1 (BioGRID) [PMID 33961781]; COP1 (BioGRID) [PMID 37689310]; CRY2 (BioGRID) [PMID 25756610]; CTCF (BioGRID) [PMID 35831314]; CUL3 (BioGRID) [PMID 35563538]; DCTN1 (BioGRID) [PMID 35831314]; DCTN2 (BioGRID) [PMID 35831314]; DCTN4 (BioGRID) [PMID 35831314]; DCTN5 (BioGRID) [PMID 35831314]; DDRGK1 (BioGRID) [PMID 32807901]; DDX23 (BioGRID) [PMID 35831314].
SMC4 interacts with DEPDC1B (IntAct/BioGRID) [PMID 32203420]; DNMT3B (BioGRID) [PMID 15148359]; DOT1L (BioGRID) [PMID 35850772]; DPEP1 (BioGRID) [PMID 33961781]; DUSP15 (BioGRID) [PMID 28675297]; DVL2 (BioGRID) [PMID 36398662]; EEF1AKMT3 (BioGRID) [PMID 33961781]; EFTUD2 (BioGRID) [PMID 28515276]; EGLN3 (BioGRID) [PMID 26972000]; EML4 (BioGRID) [PMID 35831314]; EP300 (BioGRID) [PMID 33742100]; ESR1 (IntAct/BioGRID) [PMID 26166704, 31527615]; ESR2 (BioGRID) [PMID 29509190]; EZH2 (BioGRID) [PMID 36517590]; FANCD2 (BioGRID) [PMID 31180492]; FAXC (BioGRID) [PMID 33961781]; FBXO32 (BioGRID) [PMID 33462405]; FBXO6 (BioGRID) [PMID 22268729]; FLII (BioGRID) [PMID 35831314]; FNBP1 (BioGRID) [PMID 35831314]; FOXB1 (IntAct/BioGRID) [PMID 25609649]; FOXE1 (IntAct/BioGRID) [PMID 25609649]; FOXG1 (IntAct/BioGRID) [PMID 25609649]; FOXH1 (IntAct/BioGRID) [PMID 25609649]; FOXL1 (IntAct/BioGRID) [PMID 25609649].
SMC4 interacts with FOXQ1 (IntAct/BioGRID) [PMID 25609649]; FRK (IntAct/BioGRID) [PMID 32707033]; FZR1 (BioGRID) [PMID 33306668]; G3BP1 (BioGRID) [PMID 26777405]; GABRA1 (BioGRID) [PMID 36030824]; GANAB (BioGRID) [PMID 35831314]; GAPVD1 (BioGRID) [PMID 35831314]; GNB2 (BioGRID) [PMID 37689310]; GOLGA3 (BioGRID) [PMID 35831314]; GOLGA4 (BioGRID) [PMID 35831314]; GPS1 (BioGRID) [PMID 35831314]; GRWD1 (BioGRID) [PMID 29991511]; H4C1 (BioGRID) [PMID 27248496]; H4C11 (BioGRID) [PMID 27248496]; H4C12 (BioGRID) [PMID 27248496]; H4C13 (BioGRID) [PMID 27248496]; H4C14 (BioGRID) [PMID 27248496]; H4C15 (BioGRID) [PMID 27248496]; H4C16 (BioGRID) [PMID 27248496]; H4C2 (BioGRID) [PMID 27248496]; H4C3 (BioGRID) [PMID 27248496]; H4C4 (BioGRID) [PMID 27248496]; H4C5 (BioGRID) [PMID 27248496]; H4C6 (BioGRID) [PMID 27248496]; H4C8 (BioGRID) [PMID 27248496].
SMC4 interacts with H4C9 (BioGRID) [PMID 27248496]; HADHB (BioGRID) [PMID 35831314]; HDAC1 (BioGRID) [PMID 20585571, 35831314]; HDAC11 (IntAct/BioGRID) [PMID 23752268]; HDAC2 (BioGRID) [PMID 35831314]; HECTD1 (BioGRID) [PMID 26166704, 33711283, 35831314]; HEXIM1 (BioGRID) [PMID 29845934]; HNF4A (BIND) [PMID 14988562]; HNRNPM (BioGRID) [PMID 35831314]; HNRNPU (BioGRID) [PMID 35831314]; HOOK1 (BioGRID) [PMID 35831314]; HSPA1A (BioGRID) [PMID 32687490]; HSPA1B (BioGRID) [PMID 32687490]; HSPA7 (BioGRID) [PMID 32687490]; HSPA8 (BioGRID) [PMID 27684187, 32687490]; IFT22 (BioGRID) [PMID 33961781]; IKBKE (IntAct) [PMID 17353931]; IKBKG (IntAct) [PMID 14743216]; INTU (IntAct/BioGRID) [PMID 27173435]; JUN (IntAct) [PMID 25609649]; KBTBD4 (BioGRID) [PMID 33417871]; KDF1 (BioGRID) [PMID 32239614]; KIF2C (BioGRID) [PMID 26344197]; KIF4A (BioGRID) [PMID 35831314]; KPNA2 (BioGRID) [PMID 35831314].
SMC4 interacts with LARP7 (BioGRID) [PMID 26725010, 29845934]; LGALS9 (BioGRID) [PMID 31995728]; LGR4 (BioGRID) [PMID 24639526]; LIG4 (BioGRID) [PMID 35831314]; LMBR1L (BioGRID) [PMID 31073040]; LNX1 (BioGRID) [PMID 29121065]; LRPPRC (BioGRID) [PMID 35831314]; LRRC31 (BioGRID) [PMID 33005030]; LRRFIP1 (BioGRID) [PMID 35831314]; LRRK2 (IntAct) [PMID 31046837]; LUC7L2 (BioGRID) [PMID 35831314]; MAP1B (BioGRID) [PMID 35777956]; MAP3K13 (IntAct/BioGRID) [PMID 32707033]; MAPT (IntAct) [PMID 26269332]; MATR3 (BioGRID) [PMID 29884807, 35831314]; MCC (IntAct) [PMID 17353931]; MCM2 (BioGRID) [PMID 35831314]; MCM4 (BioGRID) [PMID 35831314]; MCM6 (BioGRID) [PMID 35831314]; MECOM (BioGRID) [PMID 23858473]; MED12 (BioGRID) [PMID 27684187]; MED19 (IntAct) [PMID 15175163]; MEN1 (BioGRID) [PMID 35850772]; MEPCE (BioGRID) [PMID 29845934]; METTL14 (BioGRID) [PMID 36597993].
SMC4 interacts with MEX3C (IntAct) [PMID 22863774]; MGAM2 (IntAct/BioGRID) [PMID 30021884]; MOB3C (BioGRID) [PMID 37536630]; MTA2 (BioGRID) [PMID 35831314]; MTMR4 (BioGRID) [PMID 28675297]; MYC (IntAct/BioGRID) [PMID 17314511, 17353931, 21150319, 29467282]; MYCN (BioGRID) [PMID 35013218]; MYH10 (BioGRID) [PMID 35831314]; MYH9 (BioGRID) [PMID 35831314]; MYL12A (BioGRID) [PMID 35831314]; NASP (BioGRID) [PMID 35831314]; NCAPD2 (BioGRID/HPRD) [PMID 10958694, 22863883, 22939629, 26344197, 35831314]; NCAPD3 (IntAct/DIP/BioGRID) [PMID 14532007, 20622854, 26496610, 29028794]; NCAPG (IntAct/BioGRID) [PMID 11136719, 14532007, 22863883, 22939629, 24981860, 26166704 and 2 more]; NCAPG2 (DIP) [PMID 20622854]; NCAPH (IntAct/BioGRID) [PMID 17268547, 22863883, 22939629, 24981860, 26166704, 26344197 and 3 more]; NCAPH2 (IntAct/DIP/BioGRID) [PMID 14532007, 17268547, 20622854, 26166704, 28514442, 33961781]; NEK7 (IntAct/BioGRID) [PMID 32707033]; NFKBIA (BioGRID) [PMID 32912968]; NINL (BioGRID) [PMID 26485645]; NR2C2 (BioGRID) [PMID 30463901]; NTRK1 (BioGRID) [PMID 25921289]; NUDCD2 (BioGRID) [PMID 32665550]; OCIAD1 (BioGRID) [PMID 33961781]; P2RY6 (IntAct/BioGRID) [PMID 30833792].
SMC4 interacts with PAK4 (IntAct) [PMID 29100370]; PARP1 (BioGRID) [PMID 35831314]; PHLDA3 (IntAct) [PMID 17353931]; PHLPP1 (BioGRID) [PMID 33397691]; PIH1D1 (BioGRID) [PMID 28515276]; PINK1 (BioGRID) [PMID 31300519]; PKMYT1 (IntAct/BioGRID) [PMID 32707033]; PLEC (BioGRID) [PMID 22863883]; PLEKHA4 (BioGRID) [PMID 31091453]; POMK (IntAct/BioGRID) [PMID 32707033]; POU5F1 (BioGRID) [PMID 26687479]; PPP2R1A (BioGRID) [PMID 35831314]; PPP2R2A (BioGRID) [PMID 35831314]; PPP2R2B (IntAct) [PMID 19156129]; PPP4R2 (BioGRID) [PMID 35831314]; PPP6R3 (BioGRID) [PMID 35831314]; PRC1 (BioGRID) [PMID 31586073]; PRKAR2A (BioGRID) [PMID 35831314]; PRKCI (BioGRID) [PMID 35831314]; PRKCSH (BioGRID) [PMID 35831314]; PRMT1 (BioGRID) [PMID 34728620]; PRMT5 (BioGRID) [PMID 35831314]; PRPF8 (BioGRID) [PMID 28515276]; PSMC1 (BioGRID) [PMID 35831314]; PSMC3 (BioGRID) [PMID 35831314].
SMC4 interacts with PSMC5 (BioGRID) [PMID 35831314]; PSMD1 (BioGRID) [PMID 35831314]; PSMD2 (BioGRID) [PMID 35831314]; PTEN (BioGRID) [PMID 31685992]; PTPRS (BioGRID) [PMID 28675297]; RABL6 (BioGRID) [PMID 22863883]; RAD21 (BioGRID) [PMID 22145905]; RANBP3 (BioGRID) [PMID 35831314]; RBBP4 (BioGRID) [PMID 35831314]; RBBP7 (BioGRID) [PMID 35831314]; RCOR1 (BioGRID) [PMID 35831314]; RFC1 (BioGRID) [PMID 26344197]; RFXANK (BioGRID) [PMID 33961781]; RIN3 (IntAct/BioGRID) [PMID 32552912]; RIOK1 (BioGRID) [PMID 21081503]; RNF123 (BioGRID) [PMID 29676528]; RNF2 (BioGRID) [PMID 24457600]; RNH1 (BioGRID) [PMID 35831314]; RO60 (BioGRID) [PMID 35831314]; RPA1 (BioGRID) [PMID 24332808]; RPA2 (BioGRID) [PMID 24332808]; RPA3 (BioGRID) [PMID 24332808]; RUVBL1 (BioGRID) [PMID 35831314]; RUVBL2 (BioGRID) [PMID 35831314]; RYBP (IntAct) [PMID 34316702].
SMC4 interacts with SART1 (BioGRID) [PMID 35831314]; SERF1A (BioGRID) [PMID 33961781]; SERF1B (BioGRID) [PMID 33961781]; SF3B2 (BioGRID) [PMID 35831314]; SIN3A (BioGRID) [PMID 35831314]; SIRT6 (BioGRID) [PMID 24169447]; SIRT7 (BioGRID) [PMID 22586326]; SLC16A11 (IntAct) [PMID 28666119]; SLC25A1 (BioGRID) [PMID 27684187]; SLC4A1AP (BioGRID) [PMID 35831314]; SMARCA5 (BioGRID) [PMID 35831314]; SMARCB1 (BioGRID) [PMID 35831314]; SMARCC1 (BioGRID) [PMID 35831314]; SMC1A (BioGRID) [PMID 26344197]; SMC2 (IntAct/DIP/BioGRID/HPRD) [PMID 9789013, 14532007, 17113138, 17268547, 20622854, 22863883 and 5 more]; SMYD2 (IntAct) [PMID 17353931]; SNAI1 (BioGRID) [PMID 29331416]; SNW1 (IntAct/BioGRID) [PMID 20467437]; SPAG9 (BioGRID) [PMID 35831314]; SPDL1 (BioGRID) [PMID 30258100]; SPTAN1 (IntAct/BioGRID) [PMID 30021884]; SQSTM1 (BioGRID) [PMID 33545068]; SRP54 (BioGRID) [PMID 26344197]; SRPK1 (BioGRID) [PMID 35831314]; STAU1 (BioGRID) [PMID 30948266].
SMC4 interacts with STIP1 (BioGRID) [PMID 33239621]; STK32C (IntAct/BioGRID) [PMID 32707033]; SUMO2 (BioGRID) [PMID 32786267]; SUZ12 (BioGRID) [PMID 27634302]; SWSAP1 (IntAct) [PMID 31665741]; TAF1 (BIND) [PMID 12808131]; TBC1D4 (BioGRID) [PMID 22863883]; TGFB1 (BioGRID) [PMID 27684187]; TIPARP (BioGRID) [PMID 35439318]; TNFSF13B (IntAct/BioGRID) [PMID 30833792]; TOPBP1 (BioGRID) [PMID 24239288]; TRAF3IP1 (IntAct/BioGRID) [PMID 17043677, 31413325]; TRIM14 (BioGRID) [PMID 29053956]; TRIM25 (BioGRID) [PMID 29117863]; TRIM28 (BioGRID) [PMID 29955894]; TRIM29 (BioGRID) [PMID 26095369]; TRIM33 (BioGRID) [PMID 36261009]; TRIM67 (BioGRID) [PMID 36215168]; TSR1 (BioGRID) [PMID 35831314]; TUBA1A (IntAct) [PMID 27291054]; TUBB3 (IntAct) [PMID 27291054]; UBE4A (BioGRID) [PMID 35831314]; UBXN6 (BioGRID) [PMID 33961781]; UNC93B1 (IntAct/BioGRID) [PMID 30833792]; USP15 (BioGRID) [PMID 35831314].
SMC4 interacts with USP47 (BioGRID) [PMID 35831314]; VAV1 (IntAct/BioGRID) [PMID 30021884]; VIRMA (BioGRID) [PMID 29507755]; VTA1 (BioGRID) [PMID 35831314]; WDHD1 (BioGRID) [PMID 35831314]; WDR76 (BioGRID) [PMID 27248496]; XRCC1 (BioGRID) [PMID 35831314]; YY1 (IntAct) [PMID 23531880]; ZBTB7A (BioGRID) [PMID 26446488]; ZDHHC5 (IntAct) [PMID 31402609]; ZNF598 (BioGRID) [PMID 28685749]; ZNRD2 (BioGRID) [PMID 22863883, 33961781]; ZRANB1 (BioGRID) [PMID 35944360].
SMC4 is in a complex with DNMT3B (CORUM) [PMID 15148359]; HDAC1 (CORUM) [PMID 15148359]; KIF4A (CORUM) [PMID 15148359]; LIG4 (CORUM) [PMID 12589063]; NCAPD2 (IntAct/CORUM) [PMID 10958694, 11136719, 11250156, 14681455, 15823530, 16543152 and 3 more]; NCAPD3 (IntAct/CORUM) [PMID 14532007, 14681455, 15823530, 17268547, 21795393, 25474630]; NCAPG (IntAct/CORUM) [PMID 10958694, 11136719, 11250156, 14681455, 15823530, 16543152 and 3 more]; NCAPG2 (IntAct/CORUM) [PMID 14532007, 14681455, 15823530, 17268547, 21795393, 25474630]; NCAPH (IntAct/CORUM) [PMID 10958694, 11136719, 11250156, 14681455, 15823530, 16543152 and 3 more]; NCAPH2 (IntAct/CORUM) [PMID 14532007, 14681455, 15823530, 17268547, 21795393, 25474630]; PARP1 (CORUM) [PMID 16543152]; SIN3A (CORUM) [PMID 15148359]; SMARCA5 (CORUM) [PMID 15148359]; SMC2 (IntAct/CORUM) [PMID 9789013, 10958694, 11136719, 11250156, 12589063, 14532007 and 7 more]; XRCC1 (CORUM) [PMID 16543152].